# interleukin-6-mediated signaling pathway

Organism: Homo sapiens
Source: Harmonizome dataset GO Biological Process Annotations
Set type: biological process
Association: gene-biological process associations from curated gene annotations
Measurement: association by literature curation

A series of molecular signals initiated by the binding of interleukin-6 to a receptor on the surface of a cell, and ending with regulation of a downstream cellular process, e.g. transcription. (Gene Ontology, GO_0070102)

Genes (8):
CTR9, FER, GAB1, IL6, IL6R, IL6ST, STAT3, TUT4

Link: http://amigo.geneontology.org/amigo/term/GO:0070102
